Organism: Homo sapiens
Source: Harmonizome dataset HMDB Metabolites of Enzymes
Set type: metabolite
Association: protein-metabolite associations by manual literature curation
Measurement: association by literature curation

Genes (34):
- APOA1 (apolipoprotein A1)
- APOA4 (apolipoprotein A4)
- APOA5 (apolipoprotein A5)
- APOB (apolipoprotein B)
- APOC3 (apolipoprotein C3)
- APOE (apolipoprotein E)
- CD36 (CD36 molecule (CD36 blood group))
- CEL (carboxyl ester lipase)
- CES1 (carboxylesterase 1)
- CETP (cholesteryl ester transfer protein)
- CPT1A (carnitine palmitoyltransferase 1A)
- CPT1B (carnitine palmitoyltransferase 1B)
- CPT2 (carnitine palmitoyltransferase 2)
- DGAT1 (diacylglycerol O-acyltransferase 1)
- DGAT2 (diacylglycerol O-acyltransferase 2)
- LIPA (lipase A, lysosomal acid type)
- LIPC (lipase C, hepatic type)
- LIPE (lipase E, hormone sensitive type)
- LIPF (lipase F, gastric type)
- LIPG (lipase G, endothelial type)
- LPL (lipoprotein lipase)
- MGLL (monoglyceride lipase)
- MOGAT1 (monoacylglycerol O-acyltransferase 1)
- MOGAT2 (monoacylglycerol O-acyltransferase 2)
- MOGAT3 (monoacylglycerol O-acyltransferase 3)
- MTTP (microsomal triglyceride transfer protein)
- P4HB (prolyl 4-hydroxylase subunit beta)
- PLB1 (phospholipase B1)
- PNLIP (pancreatic lipase)
- PNLIPRP1 (pancreatic lipase related protein 1)
- PNLIPRP2 (pancreatic lipase related protein 2 (gene/pseudogene))
- PNPLA3 (patatin like domain 3, 1-acylglycerol-3-phosphate O-acyltransferase)
- PNPLA4 (patatin like domain 4, phospholipase and triacylglycerol lipase)
- SLC27A1 (solute carrier family 27 member 1)

Gene list: TG(14:0/20:3(5Z,8Z,11Z)/18:1(11Z))
Link: http://www.hmdb.ca/metabolites/HMDB42430
